Organism: Rattus norvegicus
Source: Rat Genome Database disease ontology annotations
Evidence codes: ISO sequence orthology

Genes annotated directly (1):
- H1f4 (H1.4 linker histone, cluster member): ISO from OMIM; ISO from ClinVar PMID:23945933

Disease: Rahman Syndrome
This is a disease characterized by mild to severe intellectual disability associated with variable somatic overgrowth manifest as increased birth length, height, weight, and/or head circumference.
Identifier: DOID:9002839
Synonyms: H1-4-RELATED CONDITION; HIST1H1E-RELATED NEURODEVELOPMENTAL DISORDER WITH MULTIPLE ANOMALIES; RMNS
Parent terms: is a intellectual disability; is a syndrome; is a Gigantism
